Proliferating Macrophage CL0000235
Homo sapiens, Enrichr library Azimuth Cell Types 2021

Set type: marker genes of a cell type
Resource: https://azimuth.hubmapconsortium.org/

Genes (11):
ANLN, H2AZ1, BIRC5, NUSAP1, KPNA2, RHEB, UBE2C, TPX2, STMN1, CDK1, TYMS
